microRNA set: GO0019538 protein metabolic process
Species: Homo sapiens
Database: miEAA, miRWalk GO mature

microRNAs (10):
- hsa-miR-122-5p
- hsa-miR-128-3p
- hsa-miR-138-5p
- hsa-miR-181a-5p
- hsa-miR-193b-3p
- hsa-miR-25-3p
- hsa-miR-26b-5p
- hsa-miR-30c-5p
- hsa-miR-9-5p
- hsa-miR-93-5p
